Organism: Homo sapiens
Source: Harmonizome dataset PANTHER Pathways
Set type: pathway
Association: protein-pathway associations from curated pathways
Measurement: association by literature curation

Genes (9):
ALDOA, ALDOB, ALDOC, GALE, GALT, HK1, HK2, HKDC1, KHK

Set: Fructose galactose metabolism
Link: http://www.pantherdb.org/pathway/pathDetail.do?clsAccession=P02744
